insulin secreting cell of pars intercerebralis
Drosophila melanogaster, FlyBase phenotype annotations (phenotypic class, or the anatomical structure affected)

Insulin-producing neuron with a cell body in the pars intercerebralis. These cells coexpress the genes Insulin-like peptide (Ilp) 2, Ilp3 and Ilp5 (Reinhard et al., 2024). There are approximately 7-9 of these cells per hemisphere and they fasciculate with the nervus corporis cardiaci (McKim et al., 2024).

Identifier: FBbt:00004011
Synonyms: insulin producing cell of brain; m-NSC DILP
Parent terms: is a peptidergic neuron; is a neurosecretory cell of pars intercerebralis; is a efferent neuron
Child terms with annotated genes: adult insulin secreting cell of pars intercerebralis (1)

Genes whose perturbation gives this phenotype (2):
- Nrg (Neuroglian): Nrg<849> (P-stage) PMID:34276554
- park (parkin): park<1> PMID:16002472
